mitochondrial degradosome
Caenorhabditis elegans, Gene Ontology annotations

A mitochondrial protein complex with 3' to 5' exoribonuclease activity that participates in intron-independent turnover and processing of mitochondrial transcripts. In humans, the mitochondrial degradosome is a pentameric complex, and in yeast it exists as a heterodimer.

Identifier: GO:0045025
Synonyms: mtEXO
Parent terms: is a mitochondrial protein-containing complex; is a exoribonuclease complex
Aspect: cellular component
Evidence codes: IBA biological aspect of ancestor

Genes annotated directly (1):
- C08F8.2 (ATP-dependent RNA helicase SUV3 homolog, mitochondrial): part of, IBA
